microRNA set: SYN2
Species: Homo sapiens
Database: miEAA, NPInter mature

microRNAs (77):
- hsa-miR-1252-5p
- hsa-miR-125a-3p
- hsa-miR-125b-1-3p
- hsa-miR-1289
- hsa-miR-1299
- hsa-miR-130a-3p
- hsa-miR-130b-3p
- hsa-miR-132-3p
- hsa-miR-1321
- hsa-miR-141-3p
- hsa-miR-149-3p
- hsa-miR-154-3p
- hsa-miR-181a-3p
- hsa-miR-181c-3p
- hsa-miR-183-3p
- hsa-miR-18a-3p
- hsa-miR-1908-5p
- hsa-miR-19a-3p
- hsa-miR-19b-1-5p
- hsa-miR-205-3p
- hsa-miR-22-3p
- hsa-miR-224-3p
- hsa-miR-2278
- hsa-miR-25-3p
- hsa-miR-29b-1-5p
- hsa-miR-29b-2-5p
- hsa-miR-301a-3p
- hsa-miR-301b-3p
- hsa-miR-3125
- hsa-miR-3180-3p
- hsa-miR-3196
- hsa-miR-32-3p
- hsa-miR-3202
- hsa-miR-330-3p
- hsa-miR-338-3p
- hsa-miR-363-3p
- hsa-miR-367-3p
- hsa-miR-374a-3p
- hsa-miR-380-3p
- hsa-miR-410-3p
- hsa-miR-425-3p
- hsa-miR-4253
- hsa-miR-4262
- hsa-miR-4272
- hsa-miR-4284
- hsa-miR-4295
- hsa-miR-4310
- hsa-miR-4311
- hsa-miR-4319
- hsa-miR-4329
- hsa-miR-448
- hsa-miR-454-3p
- hsa-miR-486-3p
- hsa-miR-487a-3p
- hsa-miR-499a-3p
- hsa-miR-501-3p
- hsa-miR-510-5p
- hsa-miR-513a-3p
- hsa-miR-519a-3p
- hsa-miR-519b-3p
- hsa-miR-519c-3p
- hsa-miR-522-3p
- hsa-miR-543
- hsa-miR-549a-3p
- hsa-miR-578
- hsa-miR-586
- hsa-miR-634
- hsa-miR-641
- hsa-miR-646
- hsa-miR-656-3p
- hsa-miR-663a
- hsa-miR-664a-3p
- hsa-miR-665
- hsa-miR-744-3p
- hsa-miR-874-3p
- hsa-miR-92a-1-5p
- hsa-miR-92b-3p
